# OCRL

Organism: Homo sapiens
Source: miEAA, NPInter mature

microRNAs (36):
hsa-miR-542-3p hsa-miR-377-3p hsa-miR-30c-1-3p hsa-miR-568 hsa-miR-1224-3p hsa-miR-30e-3p hsa-miR-493-3p hsa-miR-10b-3p hsa-miR-508-3p hsa-miR-3166 hsa-miR-200c-3p hsa-miR-339-5p hsa-miR-2054 hsa-miR-365a-3p hsa-miR-181b-3p hsa-miR-1324 hsa-miR-3130-3p hsa-miR-1208 hsa-miR-30b-3p hsa-miR-3146 hsa-miR-30d-3p hsa-miR-486-3p hsa-miR-378a-5p hsa-miR-1293 hsa-miR-380-3p
hsa-miR-3201 hsa-miR-342-3p hsa-miR-125b-2-3p hsa-miR-520h hsa-miR-323a-3p hsa-miR-520g-3p hsa-miR-30a-3p hsa-miR-4262 hsa-miR-876-3p hsa-miR-1197 hsa-miR-502-3p
